Abnormal Vas Deferens Morphology MP:0002769
Mus musculus, Enrichr library MGI Mammalian Phenotype Level 4 2024

Set type: genes associated with a phenotype
Resource: http://www.informatics.jax.org/

Genes (14):
Hoxa10, Insl3, Atf4, Nhlh2, Ash1l, Cftr, Dact1, Lhfpl2, Brd4, Ret, Cyp11a1, Porcn, P2rx1, Hoxa11
